# chromosome segregation

Organism: Homo sapiens
Source: Gene Ontology annotations
Aspect: biological process
Evidence codes: IBA biological aspect of ancestor; IDA direct assay; IEA electronic annotation; IMP mutant phenotype; ISS sequence or structural similarity; NAS non-traceable author statement; TAS traceable author statement

The process in which genetic material, in the form of chromosomes, is organized into specific structures and then physically separated and apportioned to two or more sets. In eukaryotes, chromosome segregation begins with the condensation of chromosomes, includes chromosome separation, and ends when chromosomes have completed movement to the spindle poles.

Genes annotated directly (70):
- ABRAXAS2 (abraxas 2, BRISC complex subunit): involved in, IMP PMID:26195665
- ARL8A (ARF like GTPase 8A): involved in, ISS PMID:14871887
- ARL8B (ARF like GTPase 8B): involved in, IMP PMID:14871887
- BEX4 (brain expressed X-linked 4): involved in, IMP PMID:27512957
- BRCA1 (BRCA1 DNA repair associated): involved in, IMP PMID:15965487
- CCDC86 (coiled-coil domain containing 86): involved in, IMP PMID:36695333
- CDK5RAP2 (CDK5 regulatory subunit associated protein 2): involved in, IMP PMID:19282672; IBA
- CENPC (centromere protein C): involved in, IMP PMID:21529714; NAS PMID:36085283
- CENPE (centromere protein E): involved in, IMP PMID:24748105
- CENPF (centromere protein F): involved in, IMP PMID:16252009; NAS PMID:7542657
- CENPH (centromere protein H): involved in, NAS PMID:36085283; IBA
- CENPI (centromere protein I): involved in, NAS PMID:36085283
- CENPK (centromere protein K): involved in, NAS PMID:36085283
- CENPL (centromere protein L): involved in, NAS PMID:36085283
- CENPM (centromere protein M): involved in, NAS PMID:36085283
- CENPN (centromere protein N): involved in, NAS PMID:36085283; IEA
- CENPO (centromere protein O): involved in, NAS PMID:36085283
- CENPP (centromere protein P): involved in, NAS PMID:36085283
- CENPQ (centromere protein Q): involved in, NAS PMID:36085283
- CENPS (centromere protein S): involved in, NAS PMID:36085283
- CENPT (centromere protein T): involved in, IMP PMID:21529714; NAS PMID:36085283; IBA
- CENPU (centromere protein U): involved in, NAS PMID:36085283
- CENPW (centromere protein W): involved in, TAS PMID:19533040; IMP PMID:21695110; NAS PMID:36085283; IBA
- CENPX (centromere protein X): involved in, NAS PMID:36085283
- CFAP100 (cilia and flagella associated protein 100): involved in, IMP PMID:40593606
- CIAO2B (cytosolic iron-sulfur assembly component 2B): involved in, IMP PMID:20797633
- CKAP5 (cytoskeleton associated protein 5): involved in, NAS PMID:21297582
- CLTA (clathrin light chain A): involved in, NAS PMID:21297582
- CLTB (clathrin light chain B): involved in, NAS PMID:21297582
- CLTC (clathrin heavy chain): involved in, NAS PMID:21297582
- DDX3X (DEAD-box helicase 3 X-linked): involved in, IMP PMID:21730191
- DSN1 (DSN1 component of MIS12 kinetochore complex): involved in, IEA
- ERCC2 (ERCC excision repair 2, TFIIH core complex helicase subunit): involved in, IMP PMID:20797633
- FIRRM (FIGNL1 interacting regulator of recombination and mitosis): involved in, IMP PMID:34260926
- HJURP (Holliday junction recognition protein): involved in, IMP PMID:19410544; IMP PMID:19410545
- INCENP (inner centromere protein): involved in, IMP PMID:16239925
- ITGB3BP (integrin subunit beta 3 binding protein): involved in, NAS PMID:36085283
- KNSTRN (kinetochore localized astrin (SPAG5) binding protein): involved in, IMP PMID:21402792; IEA
- MIS12 (MIS12 kinetochore complex component): involved in, IMP PMID:12515822; IMP PMID:16585270
- MKI67 (marker of proliferation Ki-67): involved in, IDA PMID:27362226; IDA PMID:32879492; IDA PMID:39153474; IBA
- MTCL1 (microtubule crosslinking factor 1): involved in, IMP PMID:33587225
- MTCL2 (microtubule crosslinking factor 2): involved in, IMP PMID:33587225
- NAA60 (N-alpha-acetyltransferase 60, NatF catalytic subunit): involved in, ISS; IBA
- NDC80 (NDC80 kinetochore complex component): involved in, IMP PMID:14699129; NAS PMID:18455984
- NDEL1 (nudE neurodevelopment protein 1 like 1): involved in, IMP PMID:17600710; IBA
- NEK2 (NIMA related kinase 2): involved in, IDA PMID:14978040; IBA
- NEK6 (NIMA related kinase 6): involved in, IDA PMID:14563848; IBA
- NTMT1 (N-terminal Xaa-Pro-Lys N-methyltransferase 1): involved in, IMP PMID:20668449
- NUF2 (NUF2 component of NDC80 kinetochore complex): involved in, NAS PMID:11266451; NAS PMID:18455984
- PHF13 (PHD finger protein 13): involved in, IMP PMID:19638409
- PMF1 (polyamine modulated factor 1): involved in, IMP PMID:15502821; IBA
- PPP2R1A (protein phosphatase 2 scaffold subunit Aalpha): involved in, IDA PMID:16580887
- RCC1 (regulator of chromosome condensation 1): involved in, IMP PMID:17435751
- RGS14 (regulator of G protein signaling 14): involved in, ISS; IEA
- RIOK3 (RIO kinase 3): involved in, TAS PMID:9602165
- RPS3 (ribosomal protein S3): involved in, IMP PMID:23131551
- SETDB2 (SET domain bifurcated histone lysine methyltransferase 2): involved in, IMP PMID:20404330
- SGO1 (shugoshin 1): involved in, IDA PMID:16580887
- SKA1 (spindle and kinetochore associated complex subunit 1): involved in, IEA; IBA
- SKA2 (spindle and kinetochore associated complex subunit 2): involved in, IEA; IBA
- SKA3 (spindle and kinetochore associated complex subunit 3): involved in, IEA; IBA
- SPAG5 (sperm associated antigen 5): involved in, IMP PMID:21402792
- SPC24 (SPC24 component of NDC80 kinetochore complex): involved in, NAS PMID:18455984; IBA
- SPC25 (SPC25 component of NDC80 kinetochore complex): involved in, IMP PMID:14699129; NAS PMID:18455984; IEA; IBA
- SRPK1 (SRSF protein kinase 1): involved in, IDA PMID:15034300
- TACC3 (transforming acidic coiled-coil containing protein 3): involved in, NAS PMID:21297582
- TLK2 (tousled like kinase 2): involved in, IMP PMID:20705056; IBA
- TOP2A (DNA topoisomerase II alpha): involved in, IMP PMID:11136718; IMP PMID:15456904; IMP PMID:15965487
- USP44 (ubiquitin specific peptidase 44): involved in, IEA
- UVRAG (UV radiation resistance associated): involved in, IEA

Genes annotated directly: involved in, IBA (9):
BIRC5, CDCA2, DLGAP5, MAP3K20, NDE1, PPP1R7, TLK1, TOP1, TTK

Complexes and other annotated entities (4):
- Ndc80 complex: involved in, NAS PMID:18455984
- CLTA-CLTC-CKAP5-TACC3, mitotic spindle organizing complex: involved in, NAS PMID:21297582
- CLTB-CLTC-CKAP5-TACC3, mitotic spindle organizing complex: involved in, NAS PMID:21297582
- Kinetochore CCAN complex: involved in, NAS PMID:36085283

Further genes annotated to more specific terms (227):
SEH1L CCDC69 NUSAP1 C14orf39 HAUS7 MEIKIN BCCIP MZT1 TUBGCP5 MND1 SMC2 CCDC61 BECN1 CCNB1IP1 NUMA1 KIF23 MAPRE1 FMN2 KMT5A TNKS EML3 KLHDC8B PRDM9 TEX12 TOP2B
LATS1 TUBGCP3 RAB11A SGO2 TTN KIF4A MAP9 RRS1 CDC23 MAP10 PTTG2 KIF14 TRAPPC12 NUP62 TUBGCP2 CLASP2 GTF2B MAPRE2 TUBG2 CHMP4C PINX1 RB1 MEIOB SKP1 PTTG1
MISP SYCE2 TRIP13 AKAP8L HAUS1 HAUS4 CCNB1 CHMP6 FBXO47 NCAPD2 EML4 RNF212 CHMP2A NSL1 INO80 SMC4 SPIDR CHMP4A RAB24 DMC1 AURKB CHMP4B CEP57 SYCP3 RNF212B
STARD9 MEI4 CUL3 ANKRD31 STAG2 HORMAD1 PTTG3P CDCA8 NUDC KIF2A UHRF1 PRC1 CHMP3 DCAF13 ZW10 RHOA H3-7 AURKC CSNK1D CEP63 KIFC1 C1orf146 PTEN FLNA KASH5
ZCWPW1 WAPL RANGRF CEP57L1 PLK1 NCAPG P3H4 KIF22 FANCD2 H3Y2 SACK1D CEP192 ARHGEF10 PRICKLE1 KNL1 H3-5 HAUS2 SYCP2 VPS4B AKAP8 KPNB1 CENPA KIF18B ZNF207 KANSL1
MAJIN HAUS8 KATNB1 LSM14A PIBF1 SMARCAD1 STAG1 KIF18A MAP1S TUBGCP6 SMC3 CLASP1 DCTN2 SYCE3 BUB3 MAPRE3 ABRAXAS1 NCAPG2 TEX15 CHMP1A HAUS5 TERB1 SHOC1 SIRT7 MAD1L1
H3-3A KIF3B SPICE1 CENATAC GOLGA2 CDT1 TUBG1 CHMP7 TEX11 SPATA22 NCAPH2 WRAP73 GEM PSRC1 H3Y1 HAUS3 WASHC5 ANKRD53 DIS3L2 STAG3 MSH5 KIF2C KIF4B ESPL1 HDAC3
SYCP1 PPP2R1B KNTC1 TPX2 RECQL5 KLHL22 CHEK2 CHMP2B NCAPH RMDN1 CHMP5 HORMAD2 KIF2B TUBGCP4 RACGAP1 SUN1 MEIOC CHMP4BP1 AAAS TOP3A CCDC66 IHO1 KIF11 SYCE1L SPDL1
BAG6 SMC1A VPS4A HAUS6 TENT4A NCAPD3 DDB1 KIF25 TERB2 TEX14 NIPBL PSMC3IP NEK7 LZTS2 CHAMP1 BOD1 ZWINT CHMP1B TUBB8 SAC3D1 SYCE1 KIF15 NCOR1 RAN PPP1CC
KANSL3 M1AP

Identifier: GO:0007059
Synonyms: chromosome division
Parent terms: is a cell cycle process
Child terms with annotated genes: spindle assembly (95); chromosome separation (10); nuclear chromosome segregation (220)
